microRNA set: ZBTB34
Species: Homo sapiens
Database: miEAA, NPInter mature

microRNAs (74):
hsa-miR-335-3p, hsa-miR-519c-3p, hsa-miR-324-3p, hsa-miR-3137, hsa-miR-526a-5p, hsa-miR-132-3p, hsa-miR-518d-3p, hsa-miR-26b-3p, hsa-miR-505-3p, hsa-miR-15b-3p, hsa-miR-196a-3p, hsa-miR-1252-5p, hsa-miR-1913, hsa-miR-664a-3p, hsa-miR-130a-3p, hsa-miR-3140-3p, hsa-miR-523-3p, hsa-miR-659-3p, hsa-miR-195-3p, hsa-miR-498-5p, hsa-miR-212-3p, hsa-miR-485-3p, hsa-miR-424-3p, hsa-miR-556-3p, hsa-miR-200a-3p,
hsa-miR-3120-3p, hsa-miR-23c, hsa-miR-4327, hsa-miR-9-3p, hsa-miR-497-3p, hsa-miR-522-3p, hsa-miR-548g-3p, hsa-miR-4308, hsa-miR-526b-3p, hsa-miR-183-3p, hsa-miR-196b-3p, hsa-miR-1305, hsa-miR-1202, hsa-miR-330-3p, hsa-miR-23b-3p, hsa-miR-519a-3p, hsa-miR-16-1-3p, hsa-miR-186-3p, hsa-miR-519b-3p, hsa-miR-4307, hsa-miR-2909, hsa-miR-433-3p, hsa-miR-23a-3p, hsa-miR-583, hsa-miR-103a-2-5p,
hsa-miR-570-3p, hsa-miR-1251-5p, hsa-miR-1303, hsa-miR-548p, hsa-miR-26a-2-3p, hsa-miR-374a-3p, hsa-miR-15a-3p, hsa-miR-510-5p, hsa-miR-518e-3p, hsa-miR-518f-3p, hsa-miR-616-3p, hsa-miR-141-3p, hsa-miR-6838-5p, hsa-miR-567, hsa-miR-137-3p, hsa-miR-520c-3p, hsa-miR-885-3p, hsa-miR-373-3p, hsa-miR-3125, hsa-miR-126-3p, hsa-miR-1261, hsa-miR-4310, hsa-miR-107, hsa-miR-3157-5p
